Relations of Homo sapiens PI4KA in MSigDB transcription factor motif sets, through Pathway Commons

PI4KA has its expression controlled by POU1F1.